Organism: Homo sapiens
Source: GenCC gene-disease validity submissions

Genes (3):
- ITGB4 (integrin subunit beta 4): limited (unknown, Labcorp Genetics (formerly Invitae)) PMID:26817667
- KRT14 (keratin 14): strong (autosomal dominant, Genomics England PanelApp); supportive (autosomal dominant, Orphanet) PMID:20301543
- KRT5 (keratin 5): strong (autosomal dominant, Genomics England PanelApp); supportive (autosomal dominant, Orphanet) PMID:20301543

Disease: epidermolysis bullosa simplex 1C, localized
Identifier: MONDO:0007551
